microRNA set: collagen V binding (GO:0070052)
Species: Homo sapiens
Database: miEAA, GO Annotations indirect mature

microRNAs (94):
- hsa-miR-5003-5p
- hsa-miR-4418
- hsa-miR-4302
- hsa-let-7g-5p
- hsa-miR-380-3p
- hsa-miR-3149
- hsa-miR-182-5p
- hsa-miR-198
- hsa-miR-6766-5p
- hsa-let-7c-5p
- hsa-miR-4528
- hsa-miR-297
- hsa-miR-3612
- hsa-miR-320c
- hsa-miR-6777-5p
- hsa-miR-650
- hsa-miR-648
- hsa-miR-202-3p
- hsa-let-7b-5p
- hsa-miR-6516-5p
- hsa-miR-4637
- hsa-miR-4458
- hsa-miR-877-3p
- hsa-miR-190a-3p
- hsa-miR-6825-5p
- hsa-miR-17-5p
- hsa-miR-6756-5p
- hsa-miR-455-3p
- hsa-miR-6733-3p
- hsa-miR-6499-3p
- hsa-miR-6857-5p
- hsa-miR-4500
- hsa-miR-98-5p
- hsa-miR-4270
- hsa-miR-125a-3p
- hsa-miR-509-3-5p
- hsa-let-7e-5p
- hsa-miR-1-3p
- hsa-miR-1910-3p
- hsa-miR-3065-5p
- hsa-miR-19b-3p
- hsa-let-7d-5p
- hsa-miR-487b-3p
- hsa-miR-92a-2-5p
- hsa-miR-7-1-3p
- hsa-let-7a-5p
- hsa-miR-19a-3p
- hsa-let-7i-5p
- hsa-miR-1321
- hsa-miR-4739
- hsa-miR-657
- hsa-miR-4450
- hsa-miR-6754-5p
- hsa-miR-132-3p
- hsa-miR-377-5p
- hsa-miR-8084
- hsa-miR-491-5p
- hsa-miR-3529-3p
- hsa-miR-3163
- hsa-miR-4756-5p
- hsa-miR-3665
- hsa-miR-3121-3p
- hsa-miR-6511a-5p
- hsa-miR-766-5p
- hsa-miR-379-3p
- hsa-miR-3609
- hsa-miR-1205
- hsa-miR-567
- hsa-miR-4655-5p
- hsa-miR-4441
- hsa-miR-92a-3p
- hsa-let-7f-5p
- hsa-miR-509-5p
- hsa-miR-211-3p
- hsa-miR-4537
- hsa-miR-6086
- hsa-miR-410-3p
- hsa-miR-30a-3p
- hsa-miR-1252-3p
- hsa-miR-1827
- hsa-miR-7-2-3p
- hsa-miR-4276
- hsa-miR-6889-5p
- hsa-miR-30a-5p
- hsa-miR-675-3p
- hsa-miR-4495
- hsa-miR-155-5p
- hsa-miR-27b-3p
- hsa-miR-411-3p
- hsa-miR-2467-3p
- hsa-miR-548c-3p
- hsa-miR-5680
- hsa-miR-4257
- hsa-miR-20a-5p
